Organism: Homo sapiens
Source: Harmonizome dataset GO Cellular Component Annotations 2015
Set type: cellular component

Genes (8):
- AKAP8 (A-kinase anchoring protein 8)
- CCNA2 (cyclin A2)
- DPPA3 (developmental pluripotency associated 3)
- TBP (TATA-box binding protein)
- RIF1 (replication timing regulatory factor 1)
- TET3 (tet methylcytosine dioxygenase 3)
- SLC2A1 (solute carrier family 2 member 1)
- CBX1 (chromobox 1)

Set: female pronucleus
The pronucleus originating from the ovum that is being fertilized. (Gene Ontology, GO_0001939)
Link: http://amigo.geneontology.org/amigo/term/GO:0001939
